Phenotype: nerve
Species: Danio rerio
Database: ZFIN single-gene phenotypes, by affected structure or process
Description: A portion of tissue which is a fasciculated group of axons. Many time axons in the nerve are enveloped by the glial cells of the peripheral nervous system, the Schwann cells.
Identifier: ZFA:0007009
Synonyms: nerves
Parent terms: is a portion of tissue; part of nervous system
Child terms with annotated genes: cranial nerve (169); lateral line nerve (36); optic nerve head (4); pectoral fin nerve (2); spinal nerve (4)
Aspect: zebrafish anatomy

Genes whose perturbation gives this phenotype (3):
- copa (coat protein complex I subunit alpha): (glial cell (sensu Vertebrata) branched) copa<hi1872Tg/hi1872Tg> (AB/TU) ZDB-PUB-100910-14
- stil (STIL centriolar assembly protein): (degeneration) stil<da15/da15> ZDB-PUB-000309-36
- wnt5b (wingless-type MMTV integration site family, member 5b): (glial cell (sensu Vertebrata) branched) wnt5b<hi1780bTg/hi1780bTg> (AB/TU) ZDB-PUB-100910-14

Further genes annotated to more specific terms (172):
abhd11, abhd12, actr10, adam19b, adamts10, adgrg1, adgrg6, agrn, ahctf1, alcama, aldh1a2, aldh7a1, anos1a, apc, atoh7, atxn7, bdnf, bln, boc, boj, bysl, cd59a, cdh11, cdh2, cdh4,
cdh6, cdk5, cdk5r1b, cdk5r2a, cep104, chd7, chn1, cln3, csnk1a1, cxcl12a, cybb, cyfip2, dagla, dlx5a, dmbx1a, dpysl2b, dync1h1, egr2b, eif2b3, eif2b5, elf3, emx3, erbb2, erbb3b, esco2,
exosc3, exosc8, exosc9, eya1, fbln5, fbxl4, fbxw4, fgfr1a, fmr1, foxc1a, foxd3, foxh1, fut8a, gbx2, gdf6a, gjd1a, gjd2a, gle1, gli1, gnl3, greb1l, hgfa, hnf1ba, htt, irx1a,
irx7, isl1a, islr2, kif11, kif1b, kif5aa, kifbp, kof, l1camb, lama1, lamb1a, lamc1, lef1, lepa, lepr, lifrb, loe, lrp2a, lrrn1, mak16, mdga2a, med12, meox1, met, mib1,
mkn, mmachc, mmp14a, mmp25b, mob4, myo5b, ndrg4, nes, neurog1, nox5, npc2.1, nptx2a, nrg1, olfm1a, olfm2a, olig2, opa1, pals1a, pax2a, pcdh17, pes1, plk1, plxna3, pofut1, pofut2,
pofut3, polr1f, pou5f3, ppp1r12a, ptpra, rab10, rb1, rest, rgd, rgs4, robo2, rrm2, rtn4a, rtn4b, rtn4r, sacs, scn1bb, sec63, sema3aa, sema3e, sf3b4, sfpq, si:ch211-170a17.1, six6a, six6b,
slbp, slc16a2, slc33a1, slit1a, slit1b, slit2, smarca4a, smchd1, smo, snf8, sox10, sptan1, ssbp1, st8sia6, surf1, tcf12, tcf15, tpp1, tps, utp11, vcp, wnt1
